Organism: Homo sapiens
Source: miEAA, miRWalk GO mature

microRNAs (40):
- hsa-let-7b-5p
- hsa-let-7c-5p
- hsa-miR-1-3p
- hsa-miR-1226-3p
- hsa-miR-124-3p
- hsa-miR-128-3p
- hsa-miR-130a-3p
- hsa-miR-130b-3p
- hsa-miR-140-5p
- hsa-miR-148a-3p
- hsa-miR-148b-3p
- hsa-miR-155-5p
- hsa-miR-181a-5p
- hsa-miR-181b-5p
- hsa-miR-181c-5p
- hsa-miR-181d-5p
- hsa-miR-183-5p
- hsa-miR-186-5p
- hsa-miR-193b-3p
- hsa-miR-197-3p
- hsa-miR-19b-3p
- hsa-miR-200a-3p
- hsa-miR-200c-3p
- hsa-miR-20a-5p
- hsa-miR-21-5p
- hsa-miR-214-3p
- hsa-miR-221-3p
- hsa-miR-223-3p
- hsa-miR-26b-5p
- hsa-miR-29c-3p
- hsa-miR-30a-5p
- hsa-miR-331-3p
- hsa-miR-335-5p
- hsa-miR-34a-5p
- hsa-miR-375-3p
- hsa-miR-532-3p
- hsa-miR-744-5p
- hsa-miR-92a-3p
- hsa-miR-92b-3p
- hsa-miR-98-5p

microRNA set: GO0051145 smooth muscle cell differentiation
